Structure: vein smooth muscle
Species: Mus musculus
Database: Alliance of Genome Resources curated wild-type expression
Identifier: EMAPA:36289
Parent terms: is a venous system smooth muscle; part of vein; part of vein tunica media
Child terms with annotated genes: smooth muscle layer of renal vein (1)
Aspect: anatomical structure

Genes expressed here (1):
- Acta2 (actin alpha 2, smooth muscle, aorta): (TS25, immunohistochemistry) PMID:20525685

Further genes annotated to more specific terms (1):
- Actc1 (actin, alpha, cardiac muscle 1)
